autosomal dominant nonsyndromic deafness 79
Drosophila melanogaster, Alliance of Genome Resources disease annotations

An autosomal dominant nonsyndromic deafness that has material basis in heterozygous mutation in the SCD5 gene on chromosome 4q21.22.

Identifier: DOID:0112160
Synonyms: autosomal dominant deafness 79; DFNA79; HEARING LOSS, AUTOSOMAL DOMINANT 79
Parent terms: is a autosomal dominant nonsyndromic deafness
Evidence codes: IEA electronic annotation

Associated genes (7):
- CG15531 (uncharacterized protein): implicated via orthology, IEA based on SCD5 (Hsa)
- CG8630 (uncharacterized protein): implicated via orthology, IEA based on SCD5 (Hsa)
- CG9743 (uncharacterized protein): implicated via orthology, IEA based on SCD5 (Hsa)
- CG9747 (uncharacterized protein): implicated via orthology, IEA based on SCD5 (Hsa)
- Desat1 (Desaturase 1): implicated via orthology, IEA based on SCD5 (Hsa)
- Desat2 (Desaturase 2): implicated via orthology, IEA based on SCD5 (Hsa)
- Fad2 (Fad2): implicated via orthology, IEA based on SCD5 (Hsa)
